Gene set: cxcr3
Organism: Homo sapiens
Source: Harmonizome dataset GeneRIF Biological Term Annotations
Set type: biological term
Association: gene-biological term associations from literature-supported statements describing functions of genes
Measurement: association by literature curation
chemokine (C-X-C motif) receptor 3. This gene encodes a G protein-coupled receptor with selectivity for three chemokines, termed CXCL9/Mig (monokine induced by interferon-g), CXCL10/IP10 (interferon-g-inducible 10 kDa protein) and CXCL11/I-TAC (interferon-inducible T cell a-chemoattractant). Binding of chemokines to this protein induces cellular responses that are involved in leukocyte traffic, most notably integrin activation, cytoskeletal changes and chemotactic migration. Alternatively spliced transcript variants encoding different isoforms have been found for this gene. One of the isoforms (CXCR3-B) shows high affinity binding to chemokine, CXCL4/PF4 (PMID:12782716). [provided by RefSeq, Jun 2011] (NCBI Entrez Gene Database, 2833)

Genes (41):
ACKR3 ACKR4 ANPEP CCL11 CCL20 CCL21 CCL5 CCR1 CCR2 CCR3 CCR4 CCR5 CCR6 CD19 CD27 CD4 CD44 CSF3 CXCL10 CXCL11 CXCL12 CXCL16 CXCL9 CXCR2 CXCR3
CXCR4 CXCR5 CXCR6 EML2 IFNG IKBKB IL16 IL1B IL2 KLK3 RBP3 SAG TLR3 TNFRSF8 TNFSF11 XCL1
